Disease: autosomal dominant tubulointerstitial kidney disease 6
Species: Homo sapiens
Database: Rat Genome Database disease ontology annotations
Description: An autosomal dominant tubulointerstitial kidney disease characterized by the onset of slowly progressive chronic renal failure beginning in mid-to-late adulthood that has material basis in heterozygous mutation in the APOA4 gene on chromosome 11q23.
Identifier: DOID:0061121
Synonyms: ADTKD6; APOA4-related disorder
Parent terms: is a autosomal dominant tubulointerstitial kidney disease
Evidence codes: IAGP association of genotype and phenotype

Genes annotated directly (1):
- APOA4 (apolipoprotein A4): IAGP from ClinVar; IAGP from OMIM; IAGP from ClinVar PMID:25741868; 1 more
